Organism: Rattus norvegicus
Source: miEAA, miRBase Seed family mature

microRNAs (1):
rno-miR-880-5p

microRNA set: ACUCAGA
